# neutral sphingomyelin phosphodiesterase activity

Organism: Drosophila melanogaster
Source: Gene Ontology annotations
Aspect: molecular function
Evidence codes: NAS non-traceable author statement

Catalysis of the reaction: H2O + sphingomyelin = ceramide + choline phosphate + H+ in a neutral environment.

Genes annotated directly (1):
- nSMase (neutral sphingomyelinase): enables, NAS PMID:14516700

Identifier: GO:0061751
Synonyms: neutral SMase; neutral sphingomyelinase
Parent terms: is a sphingomyelin phosphodiesterase activity
